Organism: Schizosaccharomyces pombe
Source: PomBase single-locus phenotype annotations

Genes whose perturbation gives this phenotype (1):
- acb1 (acyl-coenzyme A binding protein): acb1delta (deletion, microscopy) PMID:35658118

Phenotype: decreased size and number of lipid droplets
A cellular process phenotype observed in the vegetative growth phase of the life cycle in which lipid droplets are smaller and more numerous than normal.
Identifier: FYPO:0008137
Parent terms: is a abnormal lipid droplet organization
